NAD+ synthase (glutamine-hydrolyzing) activity
Arabidopsis thaliana, Gene Ontology annotations

Catalysis of the reaction: deamido-NAD+ + L-glutamine + ATP + H2O = L-glutamate + AMP + diphosphate + NAD+ + H+.

Identifier: GO:0003952
Synonyms: NAD synthase (glutamine-hydrolyzing) activity
Parent terms: is a carbon-nitrogen ligase activity, with glutamine as amido-N-donor
Aspect: molecular function
Evidence codes: IBA biological aspect of ancestor; IEA electronic annotation

Genes annotated directly (1):
- AT1G55090 (carbon-nitrogen hydrolase family protein): enables, IEA; IBA
